# Noonan syndrome 1

Organism: Homo sapiens
Source: Rat Genome Database disease ontology annotations
Evidence codes: IAGP association of genotype and phenotype; ISS sequence or structural similarity

A Noonan syndrome that has material basis in the PTPN11 gene on chromosome 12q24.

Genes annotated directly (17):
- A2ML1 (alpha-2-macroglobulin like 1): IAGP from ClinVar PMID:28492532
- BRAF (B-Raf proto-oncogene, serine/threonine kinase): IAGP from ClinVar; IAGP from ClinVar PMID:11313766; IAGP from ClinVar PMID:15035987; 8 more
- GJB2 (gap junction protein beta 2): IAGP from ClinVar PMID:30311386
- KRAS (KRas proto-oncogene, GTPase): IAGP from ClinVar; IAGP from ClinVar PMID:16474404; IAGP from ClinVar PMID:16474405
- LZTR1 (leucine zipper like post translational regulator 1): IAGP from ClinVar; IAGP from ClinVar PMID:20859559; IAGP from ClinVar PMID:24362817; 2 more
- MAP2K1 (mitogen-activated protein kinase kinase 1): IAGP from ClinVar PMID:25741868
- MAP2K2 (mitogen-activated protein kinase kinase 2): IAGP from ClinVar PMID:17366577; IAGP from ClinVar PMID:17981815; IAGP from ClinVar PMID:18039235
- NOD2 (nucleotide binding oligomerization domain containing 2): IAGP from ClinVar PMID:25741868
- NRAS (NRAS proto-oncogene, GTPase): IAGP from ClinVar; IAGP from ClinVar PMID:17671181; IAGP from ClinVar PMID:19966803
- PTPN11 (protein tyrosine phosphatase non-receptor type 11): IAGP from ClinVar; IAGP from OMIM; IAGP from ClinVar PMID:000037664; 24 more
- PTS (6-pyruvoyltetrahydropterin synthase): IAGP from ClinVar PMID:20059486
- RAF1 (Raf-1 proto-oncogene, serine/threonine kinase): IAGP from ClinVar PMID:17603482; IAGP from ClinVar PMID:17603483
- RALA (RAS like proto-oncogene A): IAGP from ClinVar PMID:25741868
- RASA2 (RAS p21 protein activator 2): IAGP from ClinVar
- RIT1 (Ras like without CAAX 1): IAGP from ClinVar PMID:23791108; IAGP from ClinVar PMID:24469055; IAGP from ClinVar PMID:25049390
- SOS1 (SOS Ras/Rac guanine nucleotide exchange factor 1): IAGP from ClinVar; IAGP from ClinVar PMID:17143282; IAGP from ClinVar PMID:17143285; 1 more
- SOS2 (SOS Ras/Rho guanine nucleotide exchange factor 2): IAGP from ClinVar PMID:25741868

Identifier: DOID:0060578
Synonyms: Noonan syndrome type 1; NS1
Parent terms: is a autosomal dominant disease; is a Noonan syndrome
